Compound: Vargatef
Species: Homo sapiens
Database: DSigDB
Evidence: approved drug, PubChem bioassay activity

Targets (15):
- LCK (LCK proto-oncogene, Src family tyrosine kinase): IC50 0.016 uM
- PDGFRA (platelet derived growth factor receptor alpha): IC50 0.004 uM; IC50 0.018 uM; IC50 0.059 uM
- FLT3 (fms related receptor tyrosine kinase 3): Kd 0.0038 uM; IC50 0.026 uM
- MAP3K11 (mitogen-activated protein kinase kinase kinase 11): Kd 0.7 uM
- SRC (SRC proto-oncogene, non-receptor tyrosine kinase): IC50 0.156 uM
- PDGFRB (platelet derived growth factor receptor beta): IC50 0.002 uM; IC50 0.065 uM
- KDR (kinase insert domain receptor): IC50 0.001 uM; IC50 0.005 uM; IC50 0.021 uM
- FGFR4 (fibroblast growth factor receptor 4): IC50 0.61 uM
- FGFR3 (fibroblast growth factor receptor 3): IC50 0.108 uM
- AKT1 (AKT serine/threonine kinase 1)
- FGFR1 (fibroblast growth factor receptor 1): IC50 0.038 uM; IC50 0.06 uM; IC50 0.069 uM
- FGFR2 (fibroblast growth factor receptor 2): IC50 0.037 uM
- FLT4 (fms related receptor tyrosine kinase 4): IC50 0.005 uM; IC50 0.013 uM
- LYN (LYN proto-oncogene, Src family tyrosine kinase): IC50 0.195 uM
- FLT1 (fms related receptor tyrosine kinase 1): IC50 0.034 uM; IC50 0.104 uM
